# T-Lymphocytopenia

Organism: Homo sapiens
Source: Enrichr library Rare Diseases AutoRIF ARCHS4 Predictions
Set type: genes associated with a disease
Resource: https://amp.pharm.mssm.edu/geneshot/

Genes (200):
ACAP1 ADAM8 ADCY7 ADGRE2 ADGRE5 ADORA2A AKNA AOAH APBB1IP APOBR ARAP1 ARHGAP25 ARHGAP27 ARHGAP30 ARHGAP4 ARHGAP45 ARHGAP9 ARHGEF1 ARID5A ARPC1B ARRB2 B2M BCL3 BTG1 BTN3A1
CARD11 CARMIL2 CASP4 CCDC88B CD37 CD3E CD4 CD48 CD53 CDC42SE1 CORO1A CORO7 CSK CTSS CYBA CYTH1 CYTH4 CYTIP DEF6 DENND1C DENND2D DHX58 DOCK2 DOCK8 DPEP2
DUSP2 EFHD2 EHD1 ELF4 ETS1 EVI2B FCMR FERMT3 FGD3 FGR FMNL1 FNBP1 GBP2 GIMAP5 GMIP GPR132 GPSM3 GRK2 HCK HCLS1 HELZ2 HLA-A HLA-B HLA-E ICAM3
IKZF1 IL10RA IL16 IL17RA IL2RG IL4R IL7R INPP5D IRF1 IRF5 IRF7 IRF9 ISG20 ITGAL ITGAX JAK3 KLF13 LAPTM5 LCP1 LCP2 LGALS9 LILRB1 LILRB2 LILRB3 LIMD2
LITAF LPXN LRCH4 LSP1 LYN MAN2B1 MAP4K1 MOB3A MX2 MYO1F MYO1G MYO9B NBEAL2 NCF1 NCF1B NCF1C NCF2 NCF4 NCKAP1L NFKB1 NFKB2 NINJ1 NLRC5 NOD2 OAS2
OSCAR P2RY8 PARP10 PARVG PIK3AP1 PIK3CD PIK3R5 PILRA PLCB2 PPM1M PPP1R18 PRKCD PRKCH PSD4 PSTPIP1 PTK2B PTPN6 PTPRC RAC2 RASAL3 RASGRP2 RASSF5 RCSD1 RELB RHOG
RIN3 RNF166 RNF19B RPS6KA1 RUNX3 SASH3 SBNO2 SELPLG SEPTIN1 SH3BP1 SIGLEC9 SIPA1 SLAMF1 SLC15A3 SMAP2 SP110 SPI1 SQOR STAT5A STAT6 STK4 STX11 STXBP2 SUN2 TAGAP
TAP1 TBC1D10C TCIRG1 TFEB TGFB1 THEMIS2 TLR2 TMC6 TMC8 TNFAIP2 TNFAIP8 TNFRSF14 TNFRSF1B TNIP1 TRAF1 TRAF3IP3 TRIM22 TYK2 TYMP UNC93B1 VAV1 VSIR WAS WIPF1 ZC3H12A
